microRNA set: nuclear proteasome complex (GO:0031595)
Species: Mus musculus
Database: miEAA, GO Annotations indirect mature

microRNAs (1):
mmu-miR-758-3p
